THIOTEPA
Homo sapiens, DGIdb

Targets (10):
- AR (androgen receptor): DTC
- GSTP1 (glutathione S-transferase pi 1): PharmGKB
- VDR (vitamin D receptor): DTC
- ALDH1A1 (aldehyde dehydrogenase 1 family member A1): PharmGKB
- CYP2B6 (cytochrome P450 family 2 subfamily B member 6): inhibitor; GuideToPharmacology, PharmGKB
- EHMT2 (euchromatic histone lysine methyltransferase 2): DTC
- TP53 (tumor protein p53): NCI
- ALDH3A1 (aldehyde dehydrogenase 3 family member A1): PharmGKB
- GMNN (geminin DNA replication inhibitor): DTC
- HPGD (15-hydroxyprostaglandin dehydrogenase): DTC
